GO term: aminophosphonate metabolic process
Species: Escherichia coli K-12
Database: Gene Ontology annotations
Description: The chemical reactions and pathways involving aminophosphonates, phosphonic acid derivatives that contain an amino group.
Identifier: GO:0033051
Synonyms: aminophosphonate metabolism
Parent terms: is a organophosphate metabolic process
Aspect: biological process
Evidence codes: IMP mutant phenotype

Genes annotated directly (1):
- phnO (aminoalkylphosphonate N-acetyltransferase): acts upstream of or within, IMP PMID:23056305
